forebrain astrocyte development (GO:0021897)
Rattus norvegicus, miEAA, GO Annotations indirect mature

microRNAs (1):
rno-let-7a-5p
